# POU2AF1 (POU class 2 homeobox associating factor 1)

Organism: Homo sapiens
Source: ChEA3 tissue library, endocrine glands
Content: genes co-expressed with the factor in samples of this tissue

Co-expressed genes (300):
ZNF554, MTCO1P40, TMEM213, LHFPL5, CDRT4, CCNB3P1, KRT42P, RPLP0P2, NLRC3, MTCO1P2, RP11-339B9.1, IGHV3-37, CD3G, GNRHR2, ZNF382, IGHD3-16, C5orf63, AC245015.1, CTHRC1P1, CTA-150C2.20, OR7E25P, IGHD3-9, IGHD3-3, IGHD2-15, TRAV11,
IGHD2-8, CTD-2324A24.2, IGHD3-22, IGHVIII-2-1, IGHVII-30-1, APOBEC3D, MRPS17P1, TRAJ47, CH17-60O17.1, OR1X1P, IGHVII-43-1D, OR2T35, IGHD3-10, TRAJ57, GS1-410F4.5, BTBD7P2, RP11-44D5.1, IGHV8-51-1, IGKV2-19, SLC20A1P2, OR1AC1P, RP11-618K16.4, LL22NC03-30E12.10, OR7G2, RP11-140K17.2,
OR4Q2, IGLVI-68, EIF1P4, RP11-344N17.9, OR2T3, OR2AS2P, KIR2DL5A, AC005178.1, OPRD1, RP11-754I20.1, CTD-3105H18.5, TRAJ55, VDAC1P9, RAC1P1, IGLJ5, MRPS17P5, SSU72L3, LLPHP1, KRTAP15-1, IGLV3-2, CTD-2509G16.1, RP11-267C16.2, RP11-335M9.1, BECN2, RP11-802H3.1,
RP4-576H24.5, OR51P1P, KRTAP4-5, RP11-32B5.5, FAM90A6P, KRTAP9-8, MED28P5, MED6P1, OR8H1, RP11-291O7.1, SOCS2P1, OR7E130P, PRSS58, RP11-500M10.1, RP11-421N10.1, RP11-377K22.2, LL22NC03-23C6.12, AGGF1P7, AC005777.3, RP11-217F16.1, RNF10P1, LL22NC03-30E12.11, RP11-644F5.17, CYP46A4P, AGGF1P9,
GTF2IP22, RP11-338I24.1, RP4-810F7.1, RP5-1014O16.9, RP11-738O11.9, IGHVIII-20-2, SIGLEC28P, OR52E3P, RP11-428G5.4, EIF4A1P12, RP11-441A11.1, RP11-632K21.6, OR4A18P, RP11-745A24.3, MGAT2P2, IGHVII-60-1, IGHV3-33-2, RBM22P12, MARK2P10, RP11-363E6.1, OR2T10, GRAMD4P5, LL22NC03-22A12.12, RP11-97N10.1, TP53TG3HP,
SNRPFP3, TOMM20P3, IGLJ4, XXBAC-BPG637J10.3, RP11-344N17.2, AC016724.6, RP11-289I10.3, VN1R4, COX17P1, RP11-286H14.2, RP11-812E19.5, KRT128P, OR4C13, CYP2C58P, RP11-893G17.4, AC236040.1, OR5AS1, CH507-254M2.5, IGHV3-57, IGHVII-15-1, RP11-216F5.1, KRTAP19-4, OR4C50P, MSRB1P1, GU182343.1,
RP11-626I20.2, RP11-484M3.5, AC083939.1, IGKV3-31, MTND6P14, RP1-281E18.1, RP1-91N13.1, RP11-932O9.3, OR5BE1P, MTND1P30, RP11-585K6.2, RP11-81H14.4, RP1-50A13.1, AC092170.1, OR4S1, OR51H2P, AC108032.1, MTND1P33, MRPS18CP4, RP11-305F5.2, RP11-24P24.1, DUXAP6, AB019438.66, KRTAP3-3, LEUTX,
RP11-12P19.2, OR10AG1, OR4P4, RP4-730D4.1, RP11-1277H1.3, RP11-140I16.2, RP11-362M19.1, RP11-601I15.1, FTLP18, MTND1P26, AC073465.2, AC005609.2, DEFB108D, OR5AC2, PAXBP1P1, PGAM1P13, RCC2P2, RP1-300I2.3, RP11-167H9.1, RP11-350G8.4, RP11-402G3.6, RP11-402P6.6, RP11-432M8.14, RP13-34L8.7, RP13-359K18.1,
SLC2A13P1, KRTAP4-6, RP11-1267H10.1, HNRNPDLP3, RP11-164N20.2, RP11-810F22.1, AC092578.1, AZU1P1, OR10C1, PRAMEF32P, AC004987.10, RP11-228O6.2, RP11-1217F2.21, RP3-437C15.2, RP11-280K24.6, RP11-108M12.2, RP11-25P11.2, DRAXINP1, PCNPP2, LCE3E, RP11-1037D22.1, RP11-495P10.4, RP1-298M8.1, YWHAEP4, RP11-56P9.8,
ELK1P1, OR8U8, OR4X1, RP11-346K17.3, RP11-149P14.1, RP11-179H18.8, RP11-79J24.1, CTD-2011G17.1, OR4C48P, RP11-460E7.9, AC018865.11, RPL12P50, RP11-630H24.4, AC098817.5, RP11-598F17.2, UBE2V1P4, RP11-303G3.10, OR4T1P, RP11-88H1.1, ENPP7P13, RP11-795A2.2, FTHL17, CRIP1P4, AC009892.5, RP1-90J20.14,
TRBV1, H4C7, HNRNPH3P1, RP11-158I3.1, VN1R79P, IGHV3-32, RP11-74M13.3, OR4A11P, RP11-265G8.3, TRIM77BP, CIR1P3, TUBB4BP1, RP11-360K13.2, RP5-1046G13.2, MTND6P17, RP11-359P18.1, OR5L1, PRR20A, PRR20B, PRR20D, PRR20E, EIF4A3P1, B3GNT2P1, BSPH1, RP11-432M8.2,
MTND6P11, OR52Z1, ARAFP2, RP11-432M8.3, IGHVII-46-1, HMGN1P32, LLNLF-191E4.2, MTND2P25, IQCF6, OR2B3, RARRES2P7, RP11-856M7.7, TRAV7, OR4A15, RP3-491M17.1, RP11-76E17.1, TRBV21OR9-2, XXYAC-YR12DB5.1, MTND5P4, RP11-101E5.2, RP11-20E23.1, RP11-266I3.8, RP11-5P18.3, RP11-314A15.3, SUPT4H1P2
